Maffucci syndrome
Homo sapiens, Enrichr library Rare Diseases GeneRIF ARCHS4 Predictions

Set type: genes associated with a disease
Resource: https://www.ncbi.nlm.nih.gov/gene/about-generif

Genes (200):
SERPINH1, BCAR1, CLIC4, POFUT1, RAI14, NOMO1, GAS6, AJUBA, PDIA3, SLC4A2, RRBP1, NIBAN2, FRMD6, MLEC, MYOF, ACO1, CANX, GPC1, FAM168B, CNOT12, SLC39A14, LAMB1, SH3BP4, SLC38A2, ITGB1,
CALR, SLC12A4, CTNND1, MPRIP, LRP5, PTPA, MAPKAP1, VCP, MYO1C, WDR1, TRIO, CHPF, TPM4, CHPF2, AP2B1, SH3PXD2A, CD151, PSMD2, PVR, SLC39A7, EHD2, IGFBP4, AP2M1, MYL9, PTPRK,
ABL1, CAPN2, FLII, EFEMP2, GANAB, TSPAN9, TEAD1, ARHGEF17, CRTAP, KIF1C, DDR2, WWC2, PDGFRB, GALNT2, NID1, PDIA4, CALD1, PTTG1IP, PDIA6, DAPK3, ADGRA2, NFE2L1, GCN1, STC2, LMNB2,
BPNT2, MRC2, HTRA1, MPZL1, CTNNAL1, SNX33, ANLN, CCND1, BLTP2, FBN1, MYO1B, ZDHHC5, TRAM2, CLMP, FUBP3, AFAP1, GNG12, JCAD, COL5A1, COL1A2, LMNA, VCL, HDLBP, LAMC1, ADAM9,
KIRREL1, AC090094.1, CAVIN1, TIMP2, COL4A2, RPN1, ACTN1, PLOD1, MMP14, PTK7, SEPTIN10, COL1A1, COL5A2, CKAP4, SDF4, SMTN, FLNB, DAG1, PLCB3, PCDHGB5, RAB11FIP5, CDC42BPB, RAD23B, COPG1, PXDN,
LASP1, CHST3, TPM2, COL16A1, PALM2AKAP2, TMED9, FLNA, SURF4, NDST1, TM9SF3, CD248, GTF3C1, LOX, ATRN, HEG1, PKM, SYDE1, FERMT2, CALU, SEC61A1, IPO7, DKK3, CTNNA1, ATP2A2, ARHGAP35,
EIF4G1, ANO6, ASPH, NT5E, TUBB6, APLP2, FSTL1, YAP1, MGAT4B, HYOU1, ANKRD52, ZC3H7B, EVC, ACTN4, BOK, LRP1, P4HB, TNFRSF12A, FKBP10, SHC1, CLTC, COL12A1, LOXL1, VASN, CAPRIN1,
MARVELD1, COL6A2, ICMT, MXRA8, SPARC, COL6A1, RCN1, APP, CYTH3, LAMB2, NACC1, PARVA, DDB1, LOXL2, MAP4, CRIM1, OSMR, LRRC59, GPR107, KDELR2, FN1, YKT6, IRS1, ITGB5, CDC50A
